Phenotype: normal cellular dCTP level
Species: Schizosaccharomyces pombe
Database: PomBase single-locus phenotype annotations
Description: A cell phenotype observed in the vegetative growth phase of the life cycle in which the amount of dCTP measured in a cell is normal (i.e. indistinguishable from wild type).
Identifier: FYPO:0006204
Synonyms: normal cellular dCTP level during vegetative growth
Parent terms: is a normal level of substance in cell during vegetative growth

Genes whose perturbation gives this phenotype (1):
- iec1 (Ino80 complex subunit Iec1): iec1delta (deletion, Substance quantification) PMID:19933844
